Wnt signaling pathway, planar cell polarity pathway
Canis lupus familiaris, Gene Ontology annotations

A type of non-canonical Wnt signaling pathway in which Wnt binding to its receptor on the surface of a target cell results in the activation small G proteins such as Rho, Rac, and Cdc42 which, in turn activate effectors, including C-Jun N-terminal kinase (JNK) and Rho kinase (Rok). The signaling ends with change in the transcription of target genes and/or reorganisation of the cytoskeleton.

Identifier: GO:0060071
Synonyms: PCP pathway; planar cell polarity pathway; Wnt receptor signaling pathway, planar cell polarity pathway; Wnt receptor signalling pathway, planar cell polarity pathway; Wnt-activated signaling pathway, planar cell polarity pathway
Parent terms: is a non-canonical Wnt signaling pathway
Aspect: biological process
Evidence codes: IEA electronic annotation

Genes annotated directly: involved in, IEA (5):
DVL1, DVL2, FZD3, PRICKLE1, RYK
